185 min post first-cleavage Ce
Caenorhabditis elegans, WormBase development annotations

The time period encompassing the 185th minute post first cleavage at 20 Centigrade with respect to Sulston's lineage tree.

Identifier: WBls:0000296
Parent terms: is a occurrent; is a C. elegans life stage occurring during gastrulation; part of gastrulating embryo Ce

Genes expressed at this stage: WBPaper00040986 (108):
- alr-1 (Homeobox ARX homolog alr-1)
- aptf-4 (Transcription factor aptf-4)
- attf-2 (AT hook Transcription Factor family)
- attf-4 (AT hook-containing protein attf-4)
- B0310.2 (C2H2-type domain-containing protein;Putative zinc finger protein B0310.2)
- C25D7.10 (TPT domain-containing protein)
- C50F7.5 (Basic proline-rich protein)
- cdc-5L (Cell division cycle 5-like protein)
- ceh-16 (Homeobox protein engrailed-like ceh-16)
- ceh-21 (Homeobox protein ceh-21)
- ceh-27 (Homeobox domain-containing protein)
- ceh-36 (Homeobox protein ceh-36)
- ceh-41 (Homeobox domain-containing protein)
- ceh-43 (Homeobox domain-containing protein;Homeobox protein ceh-43)
- ceh-6 (Homeobox protein ceh-6)
- cep-1 (Transcription factor cep-1)
- cnd-1 (Neurogenic differentiation factor 1)
- cwn-1 (Protein Wnt-1)
- dhhc-10 (Palmitoyltransferase)
- die-1 (C2H2-type domain-containing protein)
- dpl-1 (Transcription factor dpl-1)
- dpy-31 (Zinc metalloproteinase dpy-31)
- dsl-1 (Delta-like protein dsl-1)
- eef-1A.1 (Elongation factor 1-alpha)
- egl-27 (Egg-laying defective protein 27;GATA-type domain-containing protein)
- egl-5 (Homeobox protein egl-5)
- elt-1 (GATA-type domain-containing protein;Transcription factor elt-1)
- elt-2 (Transcription factor elt-2)
- elt-6 (Transcription factor elt-6)
- end-1 (GATA-type domain-containing protein)
- eor-1 (C2H2-type domain-containing protein;Zinc finger protein)
- F16B12.6 (DUF7747 domain-containing protein)
- F21D5.9 (C2H2-type domain-containing protein)
- fkh-4 (Forkhead box protein fkh-4)
- gadr-1 (pseudo)
- glp-1 (glp-1/Notch intracellular domain)
- his-72 (Histone H3.3 type 2)
- hlh-1 (Myoblast determination protein 1 homolog)
- hlh-16 (BHLH domain-containing protein)
- hlh-26 (Helix-loop-helix protein 26)
- hlh-3 (Helix-loop-helix protein 3)
- hmg-1.2 (High mobility group protein 1.2)
- hmg-11 (HMG)
- hnd-1 (Hand transcription factor 1)
- hsp-3 (Heat shock 70 kDa protein C)
- irx-1 (Putative iroquois-class homeodomain protein irx-1)
- isw-1 (Chromatin-remodeling complex ATPase chain isw-1)
- lin-1 (ETS domain-containing protein)
- lin-11 (Protein lin-11)
- lin-13 (Zinc finger protein lin-13)
- lin-26 (Transcription factor lin-26)
- lin-32 (Protein lin-32)
- lin-39 (Homeobox protein lin-39)
- lir-2 (C2H2-type domain-containing protein)
- lsy-27 (Zinc finger protein lsy-27)
- mab-5 (Homeobox protein mab-5)
- madf-10 (MADF domain-containing protein)
- mel-28 (Protein mel-28)
- mep-1 (MOG interacting and ectopic P-granules protein 1)
- mir-57 (ncRNA)
- mml-1 (BHLH domain-containing protein;Protein WBSCR14 homolog)
- moe-3 (CCCH-type zinc finger protein moe-3)
- myrf-2 (Myelin regulatory factor homolog 2, N-terminal)
- nfyb-1 (Nuclear transcription factor Y subunit nfyb-1)
- nhr-171 (Nuclear receptor domain-containing protein)
- nhr-2 (Nuclear hormone receptor family member nhr-2)
- nhr-23 (Nuclear hormone receptor family member nhr-23)
- nhr-25 (Nuclear hormone receptor family member nhr-25)
- nhr-49 (NR LBD domain-containing protein;Nuclear hormone receptor family member nhr-49)
- nhr-57 (Nuclear hormone receptor family member nhr-57)
- nhr-67 (Nuclear hormone receptor family member nhr-67)
- nhr-68 (NR LBD domain-containing protein;Nuclear hormone receptor family member nhr-68)
- nhr-69 (Nuclear hormone receptor family member nhr-69)
- nhr-79 (Nuclear hormone receptor family member nhr-79;Nuclear receptor domain-containing protein)
- nob-1 (Homeobox protein nob-1)
- pal-1 (Homeobox protein pal-1)
- pax-3 (Paired box protein 3 homolog)
- pbrm-1 (Bromo domain-containing protein;HMG box domain-containing protein)
- pes-1 (Forkhead box protein pes-1)
- pgp-2 (ABC-type xenobiotic transporter)
- pgp-3 (Multidrug resistance protein pgp-3)
- pha-4 (Defective pharyngeal development protein 4)
- pros-1 (Homeobox protein prospero homolog 1)
- R144.3 (C2H2-type domain-containing protein)
- rbm-26 (C3H1-type domain-containing protein;RRM domain-containing protein)
- ref-1 (Regulator of fusion ref-1)
- ref-2 (Zinc finger transcription factor ref-2)
- saeg-2 (Suppressor of activated egl-4 protein 2)
- sdc-2 (Sex determination and dosage compensation protein sdc-2)
- sdz-28 (BTB domain-containing protein)
- sdz-38 (C2H2-type domain-containing protein)
- sea-1 (T-box transcription factor 18)
- skr-8 (Skp1-related protein)
- sma-9 (Transcription factor sma-9)
- sup-37 (C2H2-type domain-containing protein)
- swsn-7 (ARID domain-containing protein;SWI/SNF chromatin remodeling complex subunit swsn-7)
- T22C8.3 (C2H2-type domain-containing protein)
- tbx-11 (Putative T-box protein 11)
- tbx-35 (T-box transcription factor tbx-35)
- tbx-38 (T-box protein 38)
- tbx-8 (T-box transcription factor tbx-8)
- tbx-9 (T-box transcription factor tbx-9)
- tlp-1 (Zinc finger protein tlp-1)
- tps-2 (Alpha,alpha-trehalose-phosphate synthase;Trehalose-6-phosphate phosphatase C-terminal domain-containing protein)
- unc-130 (Forkhead box protein unc-130)
- vab-7 (Homeobox protein vab-7)
- zip-9 (BZIP domain-containing protein)
- ZK185.1 (C2H2-type domain-containing protein;Coiled-coil domain-containing protein 52)
